Structure: int6R embryonic
Species: Caenorhabditis elegans
Database: Alliance of Genome Resources curated wild-type expression
Description: Intestinal cell of the sixth intestinal ring, right side.
Identifier: WBbt:0004345
Parent terms: is a intestinal cell

Genes expressed here (7):
- cln-3.1 (Battenin): (Nematoda Life Stage, in situ reporter) PMID:16435200
- cpr-1 (Gut-specific cysteine proteinase): (Nematoda Life Stage, in situ reporter) PMID:9761670
- elt-2 (Transcription factor elt-2): (Nematoda Life Stage, in situ reporter) PMID:9659934; (Nematoda Life Stage, immunohistochemistry) PMID:9659934
- F53H8.3 (Major facilitator superfamily (MFS) profile domain-containing protein): (Nematoda Life Stage, in situ reporter) PMID:11997343
- nhr-79 (Nuclear hormone receptor family member nhr-79;Nuclear receptor domain-containing protein): (Nematoda Life Stage, in situ reporter) PMID:11997343
- rpl-5 (Large ribosomal subunit protein uL18): (Nematoda Life Stage, in situ reporter) PMID:11997343
- srh-2 (G protein-coupled receptor;Serpentine Receptor, class H): (Nematoda Life Stage, immunohistochemistry) PMID:7781887
